# Stat3 (signal transducer and activator of transcription 3) (part 3 of 5)

Organism: Mus musculus
Source: TFLink, small- and large-scale evidence

Targets, continued:
Ifnar1, Ifnar2, Ifnb1, Ifne, Ifng, Ifngr1, Ifngr2, Ifnl2, Ifnlr1, Ifrd1, Ifrd2, Ift122, Ift140, Ift172, Ift20, Ift22, Ift25, Ift27, Ift38, Ift43, Ift46, Ift52, Ift54, Ift56, Ift57,
Ift70a1, Ift70a2, Ift70b, Ift74, Ift80, Ift81, Ift88, Iftap, Igbp1, Igdcc3, Igf1, Igf1r, Igf2, Igf2bp1, Igf2bp2, Igf2bp3, Igf2r, Igfals, Igfbp1, Igfbp2, Igfbp3, Igfbp4, Igfbp5, Igfbp7, Igflr1,
Igfn1, Ighd1-1, Ighj1, Ighmbp2, Ighv1-31, Ighv1-47, Ighv1-56, Ighv1-67, Ighv11-2, Ighv16-1, Ighv2-5, Ighv2-6, Ighv2-6-8, Ighv5-16, Ighv6-4, Ighv8-4, Ighv9-3, Ighv9-4, Igkc, Igkv1-35, Igkv12-89, Igkv14-126, Igkv18-36, Igkv20-101-2, Igkv5-39,
Igkv8-27, Iglc3, Iglj1, Iglv1, Igsf10, Igsf11, Igsf3, Igsf5, Igsf6, Igsf8, Igsf9, Igsf9b, Igtp, Iigp1, Iigp1c, Ik, Ikbip, Ikbkb, Ikbke, Ikbkg, Ikzf2, Ikzf3, Ikzf4, Ikzf5, Il10,
Il10ra, Il10rb, Il11ra1, Il12a, Il12b, Il12rb1, Il12rb2, Il13, Il13ra1, Il13ra2, Il15, Il15ra, Il16, Il17a, Il17c, Il17d, Il17f, Il17ra, Il17rb, Il17rc, Il17rd, Il17re, Il18bp, Il18r1, Il18rap,
Il19, Il1a, Il1b, Il1f9, Il1r1, Il1r2, Il1rap, Il1rl1, Il1rl2, Il1rn, Il2, Il20, Il20ra, Il20rb, Il21, Il21r, Il22, Il23a, Il23r, Il24, Il27, Il27ra, Il2ra, Il2rb, Il2rg,
Il31, Il33, Il34, Il36a, Il36b, Il3ra, Il4, Il4i1, Il4ra, Il5, Il6, Il6ra, Il6st, Il7, Il7r, Il9, Il9r, Ildr1, Ildr2, Ilf2, Ilf3, Ilk, Ilkap, Ilrun, Immp1l,
Immp2l, Immt, Imp3, Imp4, Impa1, Impa2, Impact, Impdh1, Impdh2, Impg2, Ina, Inafm1, Inafm2, Inava, Inca1, Incenp, Inf2, Ing1, Ing2, Ing3, Ing4, Ing5, Inha, Inhba, Inhbb,
Inhbc, Inhbe, Inhca, Inip, Inka1, Inka2, Inmt, Ino80, Ino80b, Ino80c, Ino80d, Ino80e, Inpp1, Inpp4a, Inpp4b, Inpp5a, Inpp5b, Inpp5d, Inpp5e, Inpp5f, Inpp5j, Inpp5k, Inppl1, Ins2, Insc,
Insig1, Insig2, Insl3, Insl5, Insl6, Insm1, Insr, Insrr, Insyn1, Ints1, Ints10, Ints11, Ints12, Ints13, Ints14, Ints2, Ints3, Ints4, Ints5, Ints6, Ints6l, Ints7, Ints8, Ints9, Intu,
Invs, Ip6k1, Ip6k2, Ip6k3, Ipcef1, Ipmk, Ipo11, Ipo13, Ipo4, Ipo5, Ipo7, Ipo8, Ipo9, Ipp, Ippk, Iqank1, Iqcb1, Iqcc, Iqce, Iqcf1, Iqcf3, Iqcf4, Iqcg, Iqch, Iqcj,
Iqck, Iqgap1, Iqgap2, Iqgap3, Iqschfp, Iqsec1, Iqsec2, Iqsec3, Iqub, Irag1, Irag2, Irak1, Irak1bp1, Irak2, Irak3, Irak4, Ireb2, Irf1, Irf2, Irf2bp1, Irf2bp2, Irf2bpl, Irf3, Irf4, Irf5,
Irf6, Irf7, Irf8, Irf9, Irgm1, Irgm2, Irgq, Irs1, Irs2, Irs3, Irx1, Irx2, Irx3, Irx5, Irx6, Isca1, Isca2, Iscu, Isg15, Isg20, Isg20l2, Isl2, Islr2, Ism1, Ism2,
Isoc1, Isoc2a, Isoc2b, Ist1, Isx, Isy1, Isyna1, Itch, Itfg1, Itfg2, Itga1, Itga10, Itga11, Itga2, Itga2b, Itga3, Itga4, Itga6, Itga7, Itga8, Itga9, Itgal, Itgam, Itgav, Itgax,
Itgb1, Itgb1bp1, Itgb2, Itgb2l, Itgb3, Itgb3bp, Itgb4, Itgb5, Itgb6, Itgb7, Itgb8, Itgbl1, Itih1, Itih2, Itih3, Itih4, Itih5, Itk, Itm2a, Itm2b, Itm2c, Itpa, Itpk1, Itpka, Itpkb,
Itpkc, Itpr1, Itpr2, Itpr3, Itprid1, Itprid2, Itprip, Itpripl1, Itpripl2, Itsn1, Itsn2, Ivd, Ivns1abp, Iws1, Iyd, Izumo1, Izumo1r, Izumo3, Izumo4, Jade1, Jade2, Jade3, Jag1, Jag2, Jagn1,
Jak1, Jak2, Jak3, Jakmip1, Jakmip3, Jam2, Jaml, Jarid2, Jazf1, Jcad, Jdp2, Jhy, Jkamp, Jmjd1c, Jmjd4, Jmjd6, Jmjd7, Jmjd8, Jmy, Josd1, Josd2, Jph1, Jph3, Jph4, Jpt1,
Jpt2, Jrk, Jrkl, Jsrp1, Jtb, Jun, Junb, Jund, Jup, Kalrn, Kank1, Kank2, Kank3, Kank4, Kansl1, Kansl1l, Kansl2, Kansl3, Kantr, Kap, Kars1, Kash5, Kat14, Kat2a, Kat2b,
Kat5, Kat6a, Kat6b, Kat7, Kat8, Katna1, Katnal1, Katnal2, Katnb1, Katnbl1, Katnip, Kazald1, Kazn, Kbtbd11, Kbtbd12, Kbtbd13, Kbtbd2, Kbtbd3, Kbtbd4, Kbtbd6, Kbtbd7, Kbtbd8, Kcmf1, Kcna1, Kcna2,
Kcna3, Kcna4, Kcna6, Kcna7, Kcnab1, Kcnab2, Kcnab3, Kcnb1, Kcnb2, Kcnc1, Kcnc2, Kcnc3, Kcnc4, Kcnd2, Kcnd3, Kcne2, Kcne3, Kcnf1, Kcng2, Kcng3, Kcng4, Kcnh1, Kcnh2, Kcnh3, Kcnh4,
Kcnh5, Kcnh6, Kcnip1, Kcnip2, Kcnip3, Kcnj1, Kcnj10, Kcnj11, Kcnj13, Kcnj15, Kcnj16, Kcnj2, Kcnj4, Kcnj6, Kcnj8, Kcnj9, Kcnk1, Kcnk10, Kcnk12, Kcnk13, Kcnk15, Kcnk16, Kcnk2, Kcnk3, Kcnk5,
Kcnk6, Kcnk7, Kcnma1, Kcnmb1, Kcnmb4, Kcnn2, Kcnn3, Kcnn4, Kcnq1, Kcnq2, Kcnq3, Kcnq4, Kcnq5, Kcnrg, Kcns1, Kcns2, Kcnt1, Kcnt2, Kcnu1, Kcp, Kctd1, Kctd10, Kctd11, Kctd12, Kctd12b,
Kctd13, Kctd14, Kctd15, Kctd17, Kctd18, Kctd19, Kctd2, Kctd20, Kctd21, Kctd3, Kctd4, Kctd5, Kctd6, Kctd7, Kctd8, Kctd9, Kdelr1, Kdelr2, Kdelr3, Kdf1, Kdg4, Kdm1a, Kdm1b, Kdm2b, Kdm3a,
Kdm3b, Kdm4a, Kdm4b, Kdm4c, Kdm4d, Kdm5a, Kdm5b, Kdm5c, Kdm6a, Kdm6b, Kdm7a, Kdm8, Kdr, Kdsr, Keap1, Keg1, Kel, Khdc1a, Khdc1c, Khdc4, Khdrbs1, Khdrbs3, Khk, Khnyn, Khsrp,
Kiaa0100, Kiaa0895, Kiaa1522, Kidins220, Kif11, Kif12, Kif13a, Kif13b, Kif14, Kif15, Kif16b, Kif17, Kif18a, Kif18b, Kif19a, Kif19b, Kif1a, Kif1b, Kif1c, Kif20a, Kif20b, Kif21a, Kif21b, Kif22, Kif23,
Kif24, Kif26a, Kif26b, Kif2a, Kif2c, Kif3a, Kif3b, Kif3c, Kif5b, Kif5c, Kif6, Kif7, Kif9, Kifap3, Kifbp, Kifc1, Kifc2, Kifc3, Kifc5b, Kin, Kiss1r, Kit, Kitl, Kiz, Kl,
Klb, Klc1, Klc2, Klc3, Klc4, Klf10, Klf11, Klf13, Klf14, Klf15, Klf16, Klf2, Klf3, Klf4, Klf5, Klf7, Klf8, Klf9, Klhdc1, Klhdc10, Klhdc2, Klhdc3, Klhdc4, Klhdc7a, Klhdc7b,
Klhdc8a, Klhdc8b, Klhdc9, Klhl10, Klhl11, Klhl12, Klhl13, Klhl15, Klhl17, Klhl18, Klhl2, Klhl20, Klhl21, Klhl22, Klhl23, Klhl24, Klhl25, Klhl26, Klhl28, Klhl29, Klhl3, Klhl32, Klhl33, Klhl35, Klhl36,
Klhl38, Klhl4, Klhl42, Klhl6, Klhl7, Klhl8, Klhl9, Klk1, Klk10, Klk11, Klk12, Klk14, Klk1b11, Klk1b4, Klk1b5, Klk1b9, Klk7, Klk8, Klk9, Klra2, Klra5, Klra8, Klrb1b, Klrb1c, Klrb1f,
Klrc1, Klrc2, Klrc3, Klrd1, Klre1, Klrg2, Klri1, Klrk1, Kmo, Kmt2a, Kmt2b, Kmt2d, Kmt2e, Kmt5a, Kmt5b, Kmt5c, Kncn, Kng1, Kng2, Knl1, Knop1, Knstrn, Kntc1, Kplce, Kpna1,
Kpna2, Kpna3, Kpna4, Kpna6, Kpna7, Kpnb1, Kptn, Krabd3, Kras, Krcc1, Kremen1, Kremen2, Kri1, Krit1, Krr1, Krt10, Krt13, Krt15, Krt18, Krt19, Krt222, Krt23, Krt25, Krt28, Krt32,
Krt33a, Krt33b, Krt42, Krt6a, Krt7, Krt74, Krt78, Krt8, Krt80, Krt83, Krt86, Krt87, Krtap1-3, Krtap1-5, Krtap10-29, Krtap10-33, Krtap12-21, Krtap12-22, Krtap15-1, Krtap16-1, Krtap2-20, Krtap2-22, Krtap20-2, Krtap20-20, Krtap20-21,
Krtap20-22, Krtap26-1, Krtap28-13, Krtap3-1, Krtap31-1, Krtap31-3, Krtap4-27, Krtap5-3, Krtap5-5, Krtap8-1, Krtap9-20, Krtap9-3, Krtap9-5, Krtcap2, Krtcap3, Krtdap, Ksr1, Ksr2, Kti12, Ktn1, Kxd1, Ky, Kyat1, Kyat3, Kynu,
L1cam, L1td1, L2hgdh, L3hypdh, L3mbtl1, L3mbtl2, L3mbtl3, Lacc1, Lactb, Lactb2, Lad1, Lag3, Lage3, Lair1, Lalba, Lama1, Lama4, Lama5, Lamb1, Lamb2, Lamb3, Lamc1, Lamc2, Lamc3, Lamp1,
Lamp2, Lamp3, Lamp5, Lamtor1, Lamtor2, Lamtor3, Lamtor4, Lamtor5, Lancl1, Lancl2, Lancl3, Lao1, Lap3, Laptm4a, Laptm4b, Laptm5, Large1, Large2, Larp1, Larp1b, Larp4, Larp4b, Larp6, Larp7, Lars1,
Lars2, Las1l, Lasp1, Lat, Lat2, Lats1, Lats2, Lax1, Lbh, Lbhd1, Lbhd2, Lbp, Lbr, Lbx1, Lbx2, Lca5, Lca5l, Lcat, Lce1b, Lce1f, Lce1g, Lce1k, Lce3c, Lce6a, Lck,
Lclat1, Lcmt1, Lcmt2, Lcn12, Lcn2, Lcn6, Lcor, Lcorl, Lcp1, Lcp2, Lct, Lctl, Ldaf1, Ldah, Ldb1, Ldc1, Ldha, Ldhb, Ldhc, Ldhd, Ldlr, Ldlrad3, Ldlrad4, Ldlrap1, Ldoc1,
Lef1, Lefty1, Lefty2, Leg1, Lekr1, Lemd1, Lemd2, Lemd3, Lenep, Leng1, Leng8, Leng9, Leo1, Lep, Leprot, Leprotl1, Letm1, Letm2, Letmd1, Lfng, Lgals1, Lgals12, Lgals3, Lgals3bp, Lgals4,
Lgals7, Lgals8, Lgals9, Lgalsl, Lgi1, Lgi4, Lgmn, Lgr4, Lgr5, Lgr6, Lgsn, Lhb, Lhfpl2, Lhfpl3, Lhfpl5, Lhfpl6, Lhfpl7, Lhpp, Lhx1, Lhx2, Lhx3, Lhx4, Lhx5, Lhx6, Lhx8,
Lhx9, Lias, Liat1, Lif, Lifr, Lig1, Lig3, Lig4, Lilra5, Lilra6, Lilrb4a, Lilrb4b, Lim2, Lima1, Limch1, Limd1, Limd2, Lime1, Limk1, Limk2, Lims1, Lims2, Lin28a, Lin37, Lin52,
Lin54, Lin7a, Lin7b, Lin7c, Lin9, Lingo1, Lingo2, Lingo3, Lins1, Lipa, Lipe, Lipg, Liph, Lipk, Lipm, Lipo3, Lipt1, Lipt2, Litaf, Litafd, Lix1, Lix1l, Llgl1, Llgl2, Llph,
Lman1, Lman1l, Lman2, Lman2l, Lmbr1, Lmbr1l, Lmbrd1, Lmbrd2, Lmcd1, Lmf1, Lmf2, Lmln, Lmna, Lmnb1, Lmnb2, Lmntd1, Lmo1, Lmo2, Lmo3, Lmo4, Lmo7, Lmod1, Lmtk2, Lmtk3, Lnpep,
Lnpk, Lnx1, Lnx2, Lonp1, Lonp2, Lonrf1, Lonrf2, Lonrf3, Loricrin, Loxhd1, Loxl1, Loxl3, Loxl4, Lpar1, Lpar2, Lpar3, Lpar5, Lpar6, Lpcat1, Lpcat2, Lpcat3, Lpcat4, Lpgat1, Lpin1, Lpin2,
Lpin3, Lpl, Lpo, Lpp, Lpxn, Lrat, Lratd1, Lratd2, Lrba, Lrch1, Lrch3, Lrch4, Lrfn1, Lrfn2, Lrfn4, Lrg1, Lrguk, Lrif1, Lrig1, Lrig2, Lrig3, Lrit3, Lrmda, Lrp1, Lrp10,
Lrp11, Lrp12, Lrp1b, Lrp2, Lrp2bp, Lrp3, Lrp4, Lrp5, Lrp6, Lrp8, Lrpap1, Lrpprc, Lrr1, Lrrc1, Lrrc10, Lrrc10b, Lrrc14, Lrrc14b, Lrrc15, Lrrc17, Lrrc18, Lrrc2, Lrrc20, Lrrc23, Lrrc24,
Lrrc25, Lrrc26, Lrrc27, Lrrc28, Lrrc3, Lrrc31, Lrrc32, Lrrc34, Lrrc36, Lrrc39, Lrrc3c, Lrrc4, Lrrc40, Lrrc41, Lrrc42, Lrrc45, Lrrc46, Lrrc47, Lrrc49, Lrrc4b, Lrrc4c, Lrrc51, Lrrc55, Lrrc56, Lrrc57,
Lrrc58, Lrrc59, Lrrc61, Lrrc63, Lrrc66, Lrrc7, Lrrc71, Lrrc72, Lrrc73, Lrrc74b, Lrrc75a, Lrrc75b, Lrrc78, Lrrc8a, Lrrc8b, Lrrc8c, Lrrc8d, Lrrc9, Lrrcc1, Lrrd1, Lrrfip1, Lrrfip2, Lrriq3, Lrriq4, Lrrk1,
Lrrk2, Lrrn4, Lrrn4cl, Lrrtm2, Lrrtm4, Lrsam1, Lrtm1, Lrtm2, Lrwd1, Lsamp, Lsg1, Lsm1, Lsm10, Lsm11, Lsm12, Lsm14a, Lsm14b, Lsm2, Lsm3, Lsm4, Lsm5, Lsm6, Lsm7, Lsm8, Lsmem1,
Lsp1, Lsr, Lss, Lst1, Lta, Lta4h, Ltb, Ltb4r1, Ltbp1, Ltbp2, Ltbp4, Ltbr, Ltc4s, Ltf, Ltk, Ltn1, LTO1, Ltv1, Luc7l, Luc7l2, Luc7l3, Lurap1, Lurap1l, Luzp1, Luzp2,
Lvrn, Lxn, Ly6a, Ly6e, Ly6g, Ly6g2, Ly6g6c, Ly6g6d, Ly6g6e, Ly6g6f, Ly6h, Ly6k, Ly6m, Ly75, Ly9, Ly96, Lyar, Lyl1, Lyn, Lynx1, Lypd1, Lypd3, Lypd4, Lypd5, Lypd6,
Lypd6b, Lypd8, Lypd8l, Lypla1, Lypla2, Lyplal1, Lyrm1, Lyrm2, Lyrm4, Lyrm7, Lyrm9, Lyset, Lysmd1, Lysmd2, Lysmd3, Lysmd4, Lyst, Lyz1, Lyz3, Lyzl1, Lyzl4, Lyzl6, Lzic, Lztfl1, Lztr1,
Lzts1, Lzts2, Lzts3, M1ap, M6pr, Mab21l1, Mab21l2, Mab21l3, Mab21l4, Macf1, Macir, Maco1, Macrod1, Macrod2, Macroh2a1, Macroh2a2, Mad1l1, Mad2l1, Mad2l1bp, Mad2l2, Madcam1, Madd, Maea, Maf, Maf1,
Mafa, Mafb, Maff, Mafg, Mafk, Mag, Magea10, Mageb16, Mageb3, Maged1, Maged2, Magee2, Mageh1, Magi1, Magi2, Magi3, Magoh, Magohb, Magt1, Maip1, Mak, Mak16, Mal, Mal2, Malsu1,
Malt1, Mamdc4, Maml1, Maml2, Maml3, Mamld1, Mamstr, Man1a, Man1a2, Man1b1, Man1c1, Man2a1, Man2a2, Man2b1, Man2b2, Man2c1, Manba, Manbal, Manea, Maneal, Manf, Mansc1, Mansc4, Maoa, Map10,
Map1a, Map1b, Map1lc3a, Map1lc3b, Map1s, Map2, Map2k1, Map2k2, Map2k3, Map2k4, Map2k5, Map2k6, Map2k7, Map3k1, Map3k10, Map3k11, Map3k12, Map3k14, Map3k15, Map3k2, Map3k20, Map3k21, Map3k3, Map3k4, Map3k5,
Map3k6, Map3k7, Map3k7cl, Map3k8, Map3k9, Map4, Map4k1, Map4k2, Map4k3, Map4k4, Map4k5, Map6, Map6d1, Map7, Map7d1, Map7d2, Map9, Mapda, Mapk1, Mapk10, Mapk11, Mapk12, Mapk13, Mapk14, Mapk15,
Mapk1ip1, Mapk1ip1l, Mapk3, Mapk4, Mapk6, Mapk7, Mapk8, Mapk8ip1, Mapk8ip2, Mapk8ip3, Mapk9, Mapkap1, Mapkapk2, Mapkapk3, Mapkapk5, Mapkbp1, Mapre1, Mapre2, Mapre3, Mapt, Marchf1, Marchf10, Marchf11, Marchf2, Marchf3,
Marchf5, Marchf6, Marchf7, Marchf8, Marchf9, Marcks, Marcksl1, Marco, Marf1, Mark1, Mark2, Mark3, Mark4, Mars1, Mars2, Marveld1, Marveld2, Marveld3, Mas1, Maskbp3, Masp1, Masp2, Mast1, Mast2, Mast3,
Mast4, Mastl, Mat2a, Mat2b, Matcap1, Matk, Matn2, Matn4, Matr3, Mau2, Mavs, Max, Mb, Mb21d2, Mbd2, Mbd3, Mbd4, Mbd5, Mbd6, Mbip, Mblac1, Mblac2, Mbnl1, Mbnl2, Mbnl3,
Mboat1, Mboat2, Mboat7, Mbp, Mbtd1, Mbtps1, Mbtps2, Mc1r, Mc4r, Mc5r, Mcam, Mcat, Mcc, Mccc1, Mccc2, Mcee, Mcemp1, Mcf2, Mcf2l, Mcfd2, Mcidas, Mcl1, Mcm10, Mcm2, Mcm3,
Mcm3ap, Mcm4, Mcm6, Mcm7, Mcm8, Mcmbp, Mcmdc2, Mcoln1, Mcoln2, Mcoln3, Mcph1, Mcpt2, Mcrip1, Mcrip2, Mcrs1, Mctp1, Mctp2, Mcts1, Mcts2, Mcu, Mcub, Mcur1, Mdc1, Mdfi, Mdfic,
Mdga1, Mdga2, Mdh1, Mdh1b, Mdh2, Mdk, Mdm2, Mdm4, Mdn1, Mdp1, Me1, Me2, Me3, Mea1, Meaf6, Meak7, Mecom, Mecp2, Mecr, Med1, Med10, Med11, Med12, Med12l, Med13,
Med13l, Med14, Med15, Med16, Med17, Med18, Med19, Med20, Med21, Med22, Med24, Med25, Med26, Med27, Med28, Med29, Med30, Med31, Med4, Med6, Med7, Med8, Med9, Medag, Mef2a,
Mef2b, Mef2c, Mef2d, Mefv, Megf10, Megf11, Megf6, Megf8, Megf9, Mei1, Mei4, Meig1, Meiob, Meioc, Meiosin, Meis1, Meis2, Meis3, Melk, Meltf, Memo1, Men1, Meox2, Mep1a, Mepce,
Mertk, Mesd, Mesp2, Mest, Met, Metap1, Metap1d, Metap2, Metrn, Metrnl, Mettl1, Mettl13, Mettl14, Mettl15, Mettl16, Mettl17, Mettl18, Mettl2, Mettl21a, Mettl21c, Mettl22, Mettl23, Mettl24, Mettl25, Mettl25b,
Mettl26, Mettl27, Mettl28, Mettl3, Mettl4, Mettl5, Mettl6, Mettl8, Mettl9, Mex3a, Mex3b, Mex3c, Mex3d, Mfap1a, Mfap1b, Mfap2, Mfap3, Mfap3l, Mfap4, Mfap5, Mff, Mfge8, Mfhas1, Mfn1, Mfn2,
Mfng, Mfsd1, Mfsd11, Mfsd12, Mfsd2a, Mfsd2b, Mfsd6, Mfsd6l, Mfsd8, Mga, Mgam, Mgarp, Mgat1, Mgat2, Mgat4a, Mgat4b, Mgat4d, Mgat4e, Mgat5, Mgat5b, Mgl2, Mgll, Mgme1, Mgmt, Mgp,
Mgrn1, Mgst1, Mgst2, Mgst3, Mia2, Mia3, Mib1, Mib2, Mical1, Mical2, Mical3, Micall1, Micall2, Micos10, Micos13, Micu1, Micu2, Micu3, Mid1, Mid1ip1, Mid2, Mideas, Midn, Mief1, Mief2,
Mien1, Mier1, Mier2, Mier3, Mif, Mif4gd, Miga1, Miga2, Miip, Milr1, Mims1, Mims2, Minar1, Minar2, Mindy1, Mindy2, Mindy3, Mindy4, Mink1, Minpp1, Mios, Miox, Mipep, Mipol1, Mis12,
Mis18a, Mis18bp1, Misfa, Misp, Misp3, Mitd1, Mitf, Mix23, Mixl1, Mki67, Mkks, Mkln1, Mknk1, Mknk2, Mkrn1, Mkrn2, Mkrn2os, Mkrn3, Mks1, Mkx, Mlc1, Mlec, Mlf1, Mlf2, Mlh1,
Mlh3, Mlip, Mlkl, Mllt1, Mllt10, Mllt11, Mllt3, Mllt6, Mlph, Mlst8, Mlx, Mlxip, Mlxipl, Mlycd, Mmaa, Mmab, Mmachc, Mmadhc, Mmd, Mmd2, Mme, Mmel1, Mmgt1, Mmgt2, Mmp10,
Mmp11, Mmp12, Mmp13, Mmp14, Mmp15, Mmp16, Mmp17, Mmp19, Mmp1a, Mmp1b, Mmp2, Mmp20, Mmp23, Mmp24, Mmp25, Mmp27, Mmp28, Mmp8, Mmp9, Mmrn1, Mms19, Mms22l, Mmut, Mn1, Mnat1,
Mnd1, Mndal, Mnmip1, Mns1, Mnt, Mnx1, Moap1, Mob1a, Mob1b, Mob2, Mob3a, Mob3b, Mob3c, Mob4, Mobp, Mocos, Mocs1, Mocs2, Mocs3, Mogat1, Mogat2, Mogs, Mok, Mon1a, Mon1b,
Mon2, Morc1, Morc2a, Morc2b, Morc3, Morc4, Morf4l1, Morf4l2, Morn1, Morn2, Morn3, Morn4, Morn5, Mosmo, Mospd1, Mospd2, Mospd3, Mov10, Mov10l1, Moxd1, Mpc1, Mpc2, Mpdu1, Mpdz, Mpg,
Mphosph10, Mphosph6, Mphosph8, Mphosph9, Mpi, Mpig6b, Mplkip, Mpnd, Mpp1, Mpp2, Mpp3, Mpp7, Mppe1, Mpped1, Mpped2, Mprip, Mpst, Mpv17, Mpv17l, Mpv17l2, Mpz, Mpzl1, Mpzl2, Mpzl3, Mr1,
Mras, Mrc1, Mrc2, Mre11a, Mreg, Mrfap1, Mrgbp, Mrgpra1, Mrgprb1, Mrgprb3, Mrgprd, Mrgpre, Mrgprf, Mri1, Mrln, Mrm1, Mrm2, Mrm3, Mrnip, Mro, Mroh1, Mroh2a, Mroh3, Mroh4, Mroh5,
Mroh7, Mroh8, Mrpl1, Mrpl10, Mrpl11, Mrpl12, Mrpl13, Mrpl14, Mrpl15, Mrpl16, Mrpl17, Mrpl18, Mrpl19, Mrpl2, Mrpl20, Mrpl21, Mrpl22, Mrpl23, Mrpl24, Mrpl27, Mrpl28, Mrpl3, Mrpl30, Mrpl32, Mrpl33,
Mrpl34, Mrpl35, Mrpl36, Mrpl37, Mrpl38, Mrpl39, Mrpl4, Mrpl40, Mrpl41, Mrpl42, Mrpl43, Mrpl44, Mrpl45, Mrpl46, Mrpl47, Mrpl48, Mrpl49, Mrpl50, Mrpl51, Mrpl52, Mrpl53, Mrpl54, Mrpl55, Mrpl57, Mrpl58,
Mrpl9, Mrps10, Mrps11, Mrps12, Mrps14, Mrps15, Mrps16, Mrps17, Mrps18a, Mrps18b, Mrps18c, Mrps2, Mrps21, Mrps22, Mrps23, Mrps24, Mrps25, Mrps26, Mrps27, Mrps28, Mrps30, Mrps31, Mrps33, Mrps34, Mrps35,
Mrps5, Mrps6, Mrps7, Mrps9, Mrrf, Mrs2, Mrtfa, Mrtfb, Mrto4, Ms4a10, Ms4a12, Ms4a15, Ms4a18, Ms4a19, Ms4a3, Ms4a4a, Ms4a4b, Ms4a4c, Ms4a6b, Ms4a6c, Ms4a6d, Ms4a7, Ms4a8a, Msantd1, Msantd2,
Msc, Msgn1, Msh2, Msh3, Msh4, Msh5, Msh6, Msi1, Msi2, Msl1, Msl2, Msl3, Msl3l2, Mslnl, Msmo1, Msn, Msr1, Msrb1, Msrb2, Msrb3, Mst1, Mst1r, Mstn, Msto1, Msx1,
Msx3, Mt-Cyb, Mt1, Mt2, Mt3, Mta1, Mta2, Mta3, Mtap, Mtarc1, Mtarc2, Mtbp, Mtch1, Mtch2, Mtcl1, Mtcl2, Mtcl3, Mtco1, Mtco2, Mtcp1, Mtdh, Mterf1a, Mterf2, Mterf3, Mterf4,
Mtf1, Mtf2, Mtfmt, Mtfp1, Mtfr1, Mtfr1l, Mtfr2, Mtg1, Mtg2, Mthfd1, Mthfd1l, Mthfd2, Mthfd2l, Mthfr, Mthfs, Mthfsd, Mthfsl, Mtif2, Mtif3, Mtln, Mtm1, Mtmr1, Mtmr10, Mtmr11, Mtmr12,
Mtmr14, Mtmr2, Mtmr3, Mtmr4, Mtmr6, Mtmr7, Mtmr9, Mtnap1, Mtnd1, Mtnd2, Mtnd3, Mtnd4, Mtnd4l, Mtnd5, Mtnd6, Mtnr1a, Mto1, Mtor, Mtpap, Mtpn, Mtr, Mtres1, Mtrex, Mtrf1, Mtrf1l,
Mtrr, Mtss1, Mtss2, Mttp, Mturn, Mtus1, Mtus2, Mtx1, Mtx2, Mtx3, Muc1, Muc15, Muc20, Muc3a, Muc4, Muc5b, Mucl2, Mul1, Mup21, Mus81, Mustn1, Mutyh, Mvb12a, Mvb12b, Mvd,
Mvk, Mvp, Mx1, Mx2, Mxd1, Mxd3, Mxd4, Mxi1, Mxra7, Mxra8, Myadml2, Myb, Mybbp1a, Mybl2, Mybpc1, Mybpc2, Mybphl, Myc, Mycbp, Mycbp2, Mycbpap, Mycl, Mycn, Myct1, Myd88,
Mydgf, Myef2, Myg1, Myh10, Myh11, Myh14, Myh2, Myh7b, Myh9, Myl1, Myl10, Myl12a, Myl12b, Myl2, Myl4, Myl6, Myl6b, Myl7, Myl9, Mylip, Mylk, Mylk2, Mylk3, Mylk4, Mylpf,
Mymk, Mymx, Mynn, Myo10, Myo15a, Myo15b, Myo16, Myo18a, Myo18b, Myo19, Myo1b, Myo1c, Myo1d, Myo1e, Myo1f, Myo1g, Myo1h, Myo3a, Myo3b, Myo5a, Myo5b, Myo5c, Myo6, Myo7a, Myo9a,
Myo9b, Myoc, Myof, Myom2, Myorg, Myot, Myoz1, Mypn, Mypop, Myrf, Mysm1, Myt1, Myt1l, Myzap, Mzb1, Mzf1, Mzt1, Mzt2, N4bp1, N4bp2, N4bp2l1, N4bp2l2, N4bp3, Naa10, Naa12,
Naa15, Naa16, Naa20, Naa25, Naa30, Naa35, Naa38, Naa40, Naa50, Naa60, Naa80, Naaa, Nab1, Nab2, Nabp1, Nabp2, Naca, Nacad, Nacc1, Nacc2, Nadk, Nadk2, Nadsyn1, Nae1, Naf1,
Naga, Nagk, Naglu, Nagpa, Nags, Naif1, Naip5, Naip6, Nalf1, Nampt, Nanog, Nanos1, Nanos2, Nanos3, Nanp, Nans, Nap1l1, Nap1l2, Nap1l3, Nap1l4, Nap1l5, Napa, Napb, Napepld, Napg,
Naprt, Napsa, Narf, Nars1, Nars2, Nasp, Nat10, Nat14, Nat2, Nat3, Nat8f1, Nat8f2, Nat8f3, Nat8f4, Nat8f5, Nat8l, Nat9, Natd1, Nav1, Nav2, Nav3, Naxd, Naxe, Nbas, Nbdy,
Nbea, Nbeal1, Nbeal2, Nbl1, Nbn, Nbr1, Ncald, Ncam1, Ncam2, Ncan, Ncapd2, Ncapg, Ncapg2, Ncaph, Ncaph2, Ncbp1, Ncbp2, Ncbp2as2, Ncbp3, Nccrp1, Ncdn, Nceh1, Ncf1, Ncf2, Ncf4,
Nck1, Nck2, Nckap1, Nckap1l, Nckap5, Nckap5l, Nckipsd, Ncln, Ncmap, Ncoa1, Ncoa2, Ncoa4, Ncoa5, Ncoa6, Ncoa7, Ncor2, Ncs1, Ncstn, Ndc1, Ndc80, Nde1, Ndel1, Ndfip1, Ndfip2, Ndn,
Ndnf, Ndor1, Ndrg1, Ndrg2, Ndrg3, Ndrg4, Ndst1, Ndst3, Ndst4, Ndufa1, Ndufa10, Ndufa11, Ndufa12, Ndufa13, Ndufa2, Ndufa3, Ndufa5, Ndufa6, Ndufa7, Ndufa8, Ndufa9, Ndufab1, Ndufaf1, Ndufaf2, Ndufaf3,
Ndufaf4, Ndufaf5, Ndufaf6, Ndufaf7, Ndufaf8, Ndufb10, Ndufb11, Ndufb11b, Ndufb2, Ndufb3, Ndufb4, Ndufb5, Ndufb6, Ndufb7, Ndufb8, Ndufb9, Ndufc1, Ndufc2, Ndufs1, Ndufs2, Ndufs3, Ndufs4, Ndufs5, Ndufs6, Ndufs7,
Ndufs8, Ndufv1, Ndufv2, Ndufv3, Neb, Nebl, Necab1, Necab2, Necab3, Necap1, Necap2, Nectin1, Nectin2, Nectin3, Nectin4, Nedd1, Nedd4, Nedd4l, Nedd8, Nedd9, Nefl, Nefm, Neil1, Neil2, Neil3,
Nek1, Nek11, Nek2, Nek3, Nek4, Nek5, Nek6, Nek7, Nek8, Nek9, Nelfa, Nelfb, Nelfcd, Nelfe, Nell1, Nell2, Nemf, Nemp1, Nemp2, Nenf, Nepn, Nes, Net1, Neu1, Neu2,
Neu3, Neurl1a, Neurl1b, Neurl2, Neurl3, Neurl4, Neurod1, Neurod4, Neurog1, Nexmif, Nexn, Nf1, Nf2, Nfam1, Nfasc, Nfat5, Nfatc2, Nfatc2ip, Nfatc3, Nfatc4, Nfe2l1, Nfe2l2, Nfe2l3, Nfia, Nfib,
Nfic, Nfil3, Nfix, Nfkb1, Nfkb2, Nfkbia, Nfkbib, Nfkbid, Nfkbie, Nfkbil1, Nfkbiz, Nfrkb, Nfs1, Nfu1, Nfx1, Nfxl1, Nfya, Nfyb, Nfyc, Ngdn, Ngef, Ngf, Ngly1, Ngrn, Nhej1,
Nherf1, Nherf2, Nherf4, Nhlh2, Nhlrc1, Nhlrc2, Nhlrc3, Nhp2, Nhsl1, Nhsl2, Niban1, Niban2, Niban3, Nicn1, Nicol1, Nid2, Nif3l1, Nifk, Nim1k, Nin, Ninj1, Ninj2, Ninl, Nip7, Nipa2,
Nipal1, Nipal2, Nipal3, Nipal4, Nipbl, Nipsnap1, Nipsnap2, Nipsnap3a, Nipsnap3b, Nisch, Nit1, Nit2, Nkain3, Nkain4, Nkap, Nkapd1, Nkapl, Nkd1, Nkd2, Nkg7, Nkiras1, Nkiras2, Nkpd1, Nkrf, Nktr,
Nkx1-1, Nkx1-2, Nkx2-2, Nkx2-3, Nkx2-5, Nkx3-1, Nkx3-2, Nkx6-3, Nle1, Nlgn2, Nlgn3, Nlk, Nln, Nlrc3, Nlrc4, Nlrc5, Nlrp10, Nlrp12, Nlrp1a, Nlrp1b, Nlrp3, Nlrp4c, Nlrp4e, Nlrp5, Nlrp6,
Nlrp9b, Nlrx1, Nmb, Nmbr, Nmd3, Nme1, Nme2, Nme3, Nme4, Nme5, Nme6, Nme7, Nme8, Nme9, Nmi, Nmnat1, Nmnat2, Nmnat3, Nmral1, Nmrk1, Nmt1, Nmt2, Nmu, Nmur1, Nnmt,
Nnt, Noa1, Noazfp, Nob1, Noc2l, Noc3l, Noc4l, Noct, Nod1, Nod2, Nog, Nol10, Nol11, Nol12, Nol3, Nol4, Nol4l, Nol6, Nol7, Nol8, Nol9, Nolc1, Nom1, Nomo1, Nono,
Nop10, Nop14, Nop16, Nop2, Nop53, Nop56, Nop58, Nop9, Nopchap1, Nos1ap, Nos2, Nosip, Nostrin, Notch1, Notch3, Notch4, Noto, Notum, Nova1, Nova2, Nox1, Nox4, Noxa1, Noxo1, Npas1,
Npas2, Npas4, Npat, Npb, Npbwr1, Npc1, Npc2, Npcd, Npdc1, Npepl1, Npepps, Npff, Npffr2, Nphp1, Nphp3, Nphp4, Nphs1, Nphs2, Npl, Nploc4, Npm1, Npm3, Npnt, Nppb, Nppc,
Npr1, Npr2, Npr3, Nprl2, Nprl3, Nptn, Nptx1, Nptx2, Nptxr, Npy, Npy1r, Npy2r, Npy4r, Nqo1, Nqo2, Nr0b1, Nr0b2, Nr1d1, Nr1d2, Nr1h2, Nr1h3, Nr1h4, Nr1i2, Nr2c1, Nr2c2,
Nr2c2ap, Nr2e1, Nr2e3, Nr2f1, Nr2f2, Nr2f6, Nr3c2, Nr4a1, Nr4a2, Nr4a3, Nr6a1, Nradd, Nrarp, Nras, Nrbf2, Nrbp1, Nrbp2, Nrdc, Nrde2, Nrep, Nrf1, Nrg2, Nrg4, Nrgn, Nrip1,
Nrip3, Nrl, Nrm, Nrn1, Nrn1l, Nrp1, Nrp2, Nrros, Nrsn1, Nrsn2, Nrtn, Nrxn1, Nrxn2, Nrxn3, Nsa2, Nsd1, Nsd2, Nsd3, Nsdhl, Nsf, Nsfl1c, Nsg1, Nsg2, Nsl1, Nsmaf,
Nsmce1, Nsmce2, Nsmce3, Nsmce4a, Nsmf, Nsrp1, Nsun2, Nsun3, Nsun4, Nsun5, Nsun6, Nsun7, Nt5c, Nt5c1a, Nt5c1b, Nt5c2, Nt5c3, Nt5c3b, Nt5dc1, Nt5dc3, Nt5e, Nt5m, Ntan1, Ntaq1, Ntf5,
Nthl1, Ntm, Ntmt1, Ntmt2, Ntn1, Ntn3, Ntn4, Ntn5, Ntng1, Ntng2, Ntpcr, Ntrk1, Ntrk2, Ntrk3, Ntsr2, Nuak1, Nuak2, Nub1, Nubp1, Nubp2, Nubpl, Nucb1, Nucb2, Nucks1, Nucleolin,
Nudc, Nudcd1, Nudcd2, Nudcd3, Nudt1, Nudt12, Nudt13, Nudt14, Nudt16, Nudt16l1, Nudt17, Nudt18, Nudt19, Nudt2, Nudt21, Nudt22, Nudt3, Nudt4, Nudt5, Nudt6, Nudt7, Nudt8, Nudt9, Nuf2, Nufip1,
Nufip2, Nuggc, Numa1, Numb, Numbl, Nup107, Nup133, Nup153, Nup155, Nup160, Nup188, Nup205, Nup210, Nup214, Nup35, Nup37, Nup42, Nup43, Nup50, Nup54, Nup58, Nup62cl, Nup85, Nup88, Nup93,
Nupr1, Nupr2, Nus1, Nusap1, Nutf2, Nutm1, Nvl, Nwd1, Nxf1, Nxf2, Nxf7, Nxn, Nxnl1, Nxnl2, Nxpe2, Nxpe3, Nxpe4, Nxpe5, Nxph1, Nxph3, Nxt1, Nxt2, Nyap1, Nyap2, Nynrin,
Oacyl, Oaf, Oard1, Oas1a, Oas1b, Oas1c, Oas1e, Oas1f, Oas1g, Oas1h, Oas2, Oas3, Oasl1, Oasl2, Oat, Oaz1, Oaz2, Oaz3, Obi1, Obox6, Obscn, Obsl1, Oc90, Oca2, Ocel1,
Ociad1, Ociad2, Ocln, Ocm, Ocrl, Ocstamp, Odad1, Odad2, Odad3, Odad4, Odam, Odaph, Odc1, Odf2, Odf2l, Odr4, Ofd1, Oga, Ogdh, Ogdhl, Ogfod1, Ogfod2, Ogfod3, Ogfr, Ogfrl1,
Ogg1, Ogt, Oip5, Oit3, Ola1, Olah, Olfm1, Olfm2, Olfm3, Olfml2b, Olfml3, Olig1, Olig2, Olig3, Olr1, Oma1, Omd, Omg, Onecut1, Onecut2, Onecut3, Oog3, Oog4, Oosp1, Opa1,
Opa3, Opcml, Ophn1, Oplah, Opn1mw, Opn1sw, Opn3, Oprk1, Oprl1, Oprm1, Optc, Optn, Or10a3, Or10a3n, Or10a48, Or10a49, Or10aa1, Or10aa3, Or10ag58, Or10ah1-ps1, Or10ak11, Or10ak12, Or10ak16, Or10ak8, Or10c1,
Or10d4b, Or10d5, Or10g1b, Or10g3, Or10g3b, Or10j27, Or10j3, Or10j7, Or10p22, Or10q1, Or10s1, Or11g27, Or11i1, Or11q2, Or12e1, Or12e13, Or12j3, Or12j5, Or12k7, Or13a18, Or13a19, Or13a26, Or13a27, Or13a28, Or13c7,
Or13c7b, Or13g1, Or13l2, Or14a260, Or1ak2, Or1e1, Or1e1f, Or1e32, Or1i2, Or1j12, Or1j14, Or1l8, Or1n1, Or1o1, Or2a12, Or2a56, Or2ab1, Or2ag17, Or2at1, Or2at4, Or2b11, Or2b28, Or2d36, Or2f1, Or2h1b,
Or2j6, Or2t47, Or2w25, Or2y1, Or2y14, Or2y1f, Or2y1g, Or2y3, Or3a4, Or4a15, Or4a27, Or4a69, Or4a71, Or4a74, Or4c10, Or4c10b, Or4c122, Or4c127, Or4d10c, Or4d11, Or4f14, Or4f14b, Or4f4b, Or4f53, Or4f57,
Or4f61, Or4k51, Or4q3, Or4x6, Or51ah3, Or51g2, Or51i2, Or51r1, Or51t4, Or51v8, Or52ab4, Or52ae7, Or52b2, Or52b3, Or52b4, Or52b4i, Or52h1, Or52h9, Or52m2, Or52n4, Or52s1b, Or52u1, Or52z1, Or55b10, Or55b3,
Or5a3, Or5ac19, Or5ac25, Or5ak23, Or5an1c, Or5b99, Or5k1b, Or5m5, Or5p4, Or5p5, Or5p73, Or5t17, Or5v1, Or5w1, Or5w13, Or6ae1, Or6b13, Or6b3, Or6c66b, Or6c76, Or6d13, Or6d15, Or6e1, Or6f1, Or6k2,
Or6p1, Or6y1, Or6z5, Or6z6, Or7a36, Or7e173, Or7g19, Or8b37, Or8b42, Or8c10, Or8d1, Or8k40, Or8s5, Or8u3, Or9a4, Or9i14, Or9i16, Or9k2b, Or9s14, Or9s15, Or9s23, Orai1, Orai2, Orai3, Orc1,
Orc2, Orc3, Orc4, Orc5, Orc6, Orm1, Orm2, Ormdl1, Ormdl2, Ormdl3, Os9, Osbp, Osbp2, Osbpl10, Osbpl11, Osbpl1a, Osbpl2, Osbpl3, Osbpl5, Osbpl6, Osbpl7, Osbpl8, Osbpl9, Oscar, Oscp1,
Oser1, Osgep, Osgepl1, Osgin1, Osgin2, Osm, Osmr, Osr2, Ost4, Ostc, Ostf1, Ostm1, Otof, Otop1, Otop2, Otop3, Otos, Otp, Otub1, Otub2, Otud1, Otud3, Otud4, Otud5, Otud6b,
Otud7a, Otud7b, Otulin, Otulinl, Otx1, Ovca2, Ovgp1, Ovol1, Ovol2, Ovol3, Oxa1l, Oxct1, Oxld1, Oxnad1, Oxr1, Oxsm, Oxsr1, P2rx2, P2rx3, P2rx4, P2rx5, P2rx6, P2rx7, P2ry1, P2ry10,
P2ry10b, P2ry12, P2ry13, P2ry14, P2ry2, P2ry6, P3h1, P3h2, P3h3, P3h4, P4ha1, P4ha2, P4ha3, P4hb, P4htm, Pa2g4, Pabir1, Pabir2, Pabpc1, Pabpc1l, Pabpc4, Pabpc5, Pabpn1, Pabpn1l, Pacc1,
Pacrg, Pacrgl, Pacs1, Pacs2, Pacsin1, Pacsin2, Pacsin3, Padi1, Padi2, Padi3, Padi4, Padi6, Paf1, Pafah1b1, Pafah1b2, Pafah1b3, Pafah2, Pag1, Pagr1a, Pagr1b, Pah, Paics, Paip1, Paip2, Paip2b,
Pak1, Pak1ip1, Pak2, Pak3, Pak4, Pak5, Pak6, Pakap, Palb2, Pald1, Palld, Palm, Palm3, Palmd, Pals1, Pals2, Pam, Pam16, Pamr1, Pan2, Pan3, Pank1, Pank2, Pank3, Pank4,
Panx1, Paox, Papln, Papola, Papolg, Papss1, Papss2, Paqr3, Paqr4, Paqr5, Paqr7, Paqr8, Pard3, Pard3b, Pard6a, Pard6b, Pard6g, Parg, Park7, Parl, Parm1, Parn, Parp10, Parp11, Parp12,
Parp14, Parp16, Parp2, Parp3, Parp4, Parp6, Parp8, Parp9, Parpbp, Pars2, Parva, Parvb, Parvg, Pasd1, Pask, Pate2, Pate3, Pate6, Patj, Patl1, Patz1, Pawr, Pax1, Pax2, Pax5
